Organism: Homo sapiens
Source: Harmonizome dataset GeneRIF Biological Term Annotations
Set type: biological term
Association: gene-biological term associations from literature-supported statements describing functions of genes
Measurement: association by literature curation

Genes (7):
CDKN2A, DLX2, DLX6, DNTT, KCNH2, MMP9, VRK1

Gene set: branchial
